Organism: Homo sapiens
Source: Harmonizome dataset HMDB Metabolites of Enzymes
Set type: metabolite
Association: protein-metabolite associations by manual literature curation
Measurement: association by literature curation

Genes (34):
P4HB, LIPC, DGAT2, MOGAT2, PNLIP, PNLIPRP1, APOC3, APOB, MGLL, APOE, APOA1, PNPLA4, CEL, CPT1B, LIPE, PNLIPRP2, APOA5, LPL, MOGAT1, DGAT1, LIPA, PLB1, CES1, PNPLA3, MTTP,
CPT2, CD36, MOGAT3, APOA4, CETP, LIPF, CPT1A, SLC27A1, LIPG

Set: TG(24:0/20:4(8Z,11Z,14Z,17Z)/22:4(7Z,10Z,13Z,16Z))
Link: http://www.hmdb.ca/metabolites/HMDB47620
